# PRDM15

Organism: Homo sapiens
Source: miEAA, miRTarBase mature

microRNAs (13):
hsa-miR-3187-3p, hsa-miR-4701-5p, hsa-miR-1276, hsa-miR-132-3p, hsa-miR-587, hsa-miR-212-3p, hsa-miR-583, hsa-miR-588, hsa-miR-4529-5p, hsa-miR-548s, hsa-miR-4435, hsa-miR-4635, hsa-miR-4311
